# CCGGGCA

Organism: Mus musculus
Source: miEAA, miRBase Seed family mature

microRNAs (2):
- mmu-miR-1946b
- mmu-miR-8111
